# directional locomotion (GO:0033058)

Organism: Danio rerio
Source: FishEnrichr library GO Biological Process GeneRIF Predicted zscore
Set type: genes predicted for the term from their co-expression with genes already linked to it

Genes (124):
sfrp1a, fbl, tbxta, gsc, aurka, dpy30, etv4, psenen, ccne1, pip5k1aa, prmt6, cnot8, plrg1, ruvbl2, cdt1, lbr, rap1aa, bmp2b, vgll4l, hes6, stm, gdf3, tp53, hspb1, dtl,
gdf9, rarab, asb11, rac1a, vangl2, ccnd1, mych, id1, avd, nolc1, pou5f3, sp5l, arf5, hdac1, ssrp1a, gspt1l, uhrf1, tdgf1, her1, dvl2, ror2, dhx16, utp25, tbx16, pias4a,
elavl1a, cenpw, larp7, wnt11, her7, sae1, nop10, pcna, metap2b, lft2, slc16a1b, wee1, szl, brd2a, sox19a, ddx39ab, ctcf, smad5, sox11b, ezh2, ncaph, nucleolin, snw1, ttk, ryk,
snai1a, mapk14a, smo, esco2, apela, tor1, prim1, bmp7a, cdk9, chd7, lft1, hcfc1a, dkc1, nipblb, fgf8a, gar1, kri1, her5, racgap1, cdc25b, akap12b, selenoh, snu13b, gbx1, ruvbl1,
sox3, atp2b1a, ddx27, cyp26a1, vrtn, wdr18, sall4, polr1d, foxi1, leo1, dld, arf1, eif4ebp3l, foxh1, cdx4, cfdp1, cxcr4a, slc43a1a, sox32, vox, smarca4a, dhfr, gpc4, has2
